# Erythromelalgia primary

Organism: Homo sapiens
Source: Enrichr library Rare Diseases AutoRIF Gene Lists
Set type: genes associated with a disease
Resource: https://amp.pharm.mssm.edu/geneshot/

Genes (35):
- BCR (BCR activator of RhoGEF and GTPase)
- BID (BH3 interacting domain death agonist)
- BNIPL (BCL2 interacting protein like)
- C3 (complement C3)
- CRP (C-reactive protein)
- CSPP1 (centrosome and spindle pole associated protein 1)
- DUSP22 (dual specificity phosphatase 22)
- FBXL5 (F-box and leucine rich repeat protein 5)
- FES (FES proto-oncogene, tyrosine kinase)
- GCA (grancalcin)
- GLA (galactosidase alpha)
- GSTT1 (glutathione S-transferase theta 1)
- ITCH (itchy E3 ubiquitin protein ligase)
- KANSL1 (KAT8 regulatory NSL complex subunit 1)
- MAL (mal, T cell differentiation protein (MAL blood group))
- MARCO (macrophage receptor with collagenous structure)
- MCL1 (MCL1 apoptosis regulator, BCL2 family member)
- MPL (MPL proto-oncogene, thrombopoietin receptor)
- NAV1 (neuron navigator 1)
- NMS (neuromedin S)
- PALM (paralemmin)
- PEPD (peptidase D)
- PSORS1C1 (psoriasis susceptibility 1 candidate 1)
- SCN10A (sodium voltage-gated channel alpha subunit 10)
- SCN11A (sodium voltage-gated channel alpha subunit 11)
- SCN9A (sodium voltage-gated channel alpha subunit 9)
- SFN (stratifin)
- STAG2 (STAG2 cohesin complex component)
- TNF (tumor necrosis factor)
- TNN (tenascin N)
- TPO (thyroid peroxidase)
- UGT2B15 (UDP glucuronosyltransferase family 2 member B15)
- UGT2B28 (UDP glucuronosyltransferase family 2 member B28)
- VIP (vasoactive intestinal peptide)
- ZNRF3 (zinc and ring finger 3)
